# hereditary spastic paraplegia 89

Organism: Homo sapiens
Source: Alliance of Genome Resources disease annotations
Evidence codes: IAGP association of genotype and phenotype

A hereditary spastic paraplegia characterized by infantile or early childhood onset of lower limb spasticity that has material basis in homozygous mutation in the AMFR gene on chromosome 16q13.

Associated genes (1):
- AMFR (autocrine motility factor receptor): implicated, IAGP

Identifier: DOID:0070458
Synonyms: autosomal recessive spastic paraplegia 89; SPG89
Parent terms: is a autosomal recessive disease; is a hereditary spastic paraplegia
